GO term: NuRD complex
Species: Macaca mulatta
Database: Gene Ontology annotations
Description: An approximately 2 MDa multi-subunit complex that exhibits ATP-dependent chromatin remodeling activity in addition to histone deacetylase (HDAC) activity, and has been shown to establish transcriptional repression of a number of target genes in vertebrates, invertebrates and fungi. Amongst its subunits, the NuRD complex contains histone deacetylases, histone binding proteins and Mi-2-like proteins.
Identifier: GO:0016581
Synonyms: NRD complex; nucleosome remodeling and histone deacetylation complex
Parent terms: is a histone deacetylase complex; is a transcription regulator complex; is a CHD-type complex
Aspect: cellular component
Evidence codes: IBA biological aspect of ancestor; IEA electronic annotation

Genes annotated directly: part of, IEA; IBA (6):
- CHD4 (chromodomain helicase DNA binding protein 4)
- CHD5 (chromodomain helicase DNA binding protein 5)
- GATAD2A (GATA zinc finger domain containing 2A)
- MTA1 (metastasis associated 1)
- MTA2 (metastasis associated 1 family member 2)
- RBBP4 (RB binding protein 4, chromatin remodeling factor)

Genes annotated directly: part of, IEA (4):
- RBBP7 (RB binding protein 7, chromatin remodeling factor)
- CDK2AP2 (cyclin dependent kinase 2 associated protein 2)
- CDK2AP1 (cyclin dependent kinase 2 associated protein 1)
- MTA3 (metastasis associated 1 family member 3)

Genes annotated directly: part of, IBA; IEA (7):
HDAC1, HDAC2, MBD2, LOC697938, MBD3, CHD3, GATAD2B
